# malate metabolic process

Organism: Danio rerio
Source: Gene Ontology annotations
Aspect: biological process
Evidence codes: IBA biological aspect of ancestor; IEA electronic annotation; ISS sequence or structural similarity

The chemical reactions and pathways involving malate, the anion of hydroxybutanedioic acid, a chiral hydroxydicarboxylic acid. The (+) enantiomer is an important intermediate in metabolism as a component of both the TCA cycle and the glyoxylate cycle.

Genes annotated directly (5):
- d2hgdh (D-2-hydroxyglutarate dehydrogenase): involved in, ISS
- mdh1ab (malate dehydrogenase 1Ab, NAD (soluble)): involved in, IEA
- mdh1b (malate dehydrogenase 1B, NAD (soluble)): involved in, IEA; IBA
- fh (fumarate hydratase): involved in, ISS; IBA
- mdh1aa (malate dehydrogenase 1Aa, NAD (soluble)): involved in, IEA; IBA

Identifier: GO:0006108
Synonyms: malate metabolism
Parent terms: is a dicarboxylic acid metabolic process
